short-chain 2-methyl fatty acyl-CoA dehydrogenase activity
Sus scrofa, Gene Ontology annotations

Catalysis of the reaction: Catalysis of the reaction: a short-chain 2-methyl fatty acyl-CoA + H+ + oxidized [electron-transfer flavoprotein] = a short-chain (2E)-2-methyl-2-enoyl-CoA + reduced [electron-transfer flavoprotein].

Identifier: GO:0003853
Parent terms: is a short-chain fatty acyl-CoA dehydrogenase activity
Aspect: molecular function
Evidence codes: IEA electronic annotation

Genes annotated directly (2):
- ACAD8 (acyl-CoA dehydrogenase family member 8): enables, IEA
- ACADSB (acyl-CoA dehydrogenase short/branched chain): enables, IEA
